# MINK1 (misshapen like kinase 1)

Organism: Homo sapiens
Source: KEA3, prePPI library
Content: binding partners predicted by PrePPI

Interacting proteins (637):
DAPK3 BMX RIOK3 CDK5 CDK6 APP WEE1 CSNK1G2 MAP2K3 SLA2 ULK1 IKBKE KMT2A MAK IL15 CDK18 PAK2 HMGB2 PRKCI HGS ZEB1 PDCD4 TNNI3K CAMTA2 UBD
CAMK1 KIT CARD11 NEK6 RAF1 GIT1 PLK1 CCNA2 TUBA1B DYRK1B ARHGEF18 EPHA2 NFKBIB PAK6 WNK2 VRK3 DIPK1A PATZ1 PDGFRA PINK1 BTRC ULK3 SHB ANKEF1 CHEK2
PDPK1 MAP3K9 KIF5B THRA CHUK PAN2 CASP8 YWHAQ MAPK1 ANKS3 STK24 LIG4 TAOK3 TP53 NCK2 AKAP17A KIFAP3 ADRB2 VCAM1 SPTBN2 CD3D VNN1 CSNK1A1 ANKRD37 NPHS1
STAT1 MST1R PRKCZ GNB1 JAG2 RHOA LATS1 CCND1 GPS1 CDK3 PLA2G6 SPEG MAP3K14 DNAJA3 MIB2 ZBTB7A SOCS1 GRK2 RARA ACTA2 TYRO3 WAS OXSR1 TEC BCL2
DYRK2 CD74 LIMK1 CDC42 AKT2 APC CLPTM1 PRKCD CDKL4 MAPK14 MDFI CSNK1D GNB2 CDK1 FYN MKNK2 STK17A CASP3 PPP1R27 SGK3 DCLK2 HCLS1 BCORL1 DMPK EFNB1
ITCH PTK2 GIT2 CDK5R1 CNTD1 POLR2A RPS6KA3 ILK MAPK3 SOCS5 TRAF7 DAXX STAT5A SGK1 ADCK2 GAB2 SNRK GNA13 SH3RF1 CSF1R TGFBR1 TNK2 PHKG1 PHKG2 PKM
MARK2 PAK1 CRK XRCC4 CD8A RPS6KA2 NEK2 MAPK4 ANKK1 CD1D CHEK1 NOP2 EPHB1 MAPK8IP2 NOTCH2 TNIK ROCK2 MAST3 CASKIN2 ULK2 PNCK CCNO FKBP1A EGFR CCNG1
NEDD4L EPHA8 AGAP3 MAP3K6 FGFR3 DVL2 INPP5D HSPA4 GRK1 MYH9 PPP2R1A MAPK7 GABPB2 RET AURKB LDB1 STRN4 EPHB3 ABL1 STK32A IRS2 ANKRD65 CRTAM YWHAH CEBPA
ANKRD42 RHOC ASB14 NEK8 NOTCH1 CASKIN1 CLK2 MAP3K19 MAP2K4 ACAP3 NOTCH4 LYN GRK4 RAC1 CDK4 PRKD2 RPA1 PKN1 GSK3B ANKRD24 MAPK6 ERN2 CD7 FGFR1 ARRB2
SGK2 SIK1 RAP2A MAP4K5 NRBP2 SPTAN1 PIM3 HIPK2 TEK U2AF2 MAST4 NCK1 BCAS3 RIPK1 ANKRD52 HSPA8 GRK7 AMHR2 DUSP4 EPHB6 MAPK11 CCNK PRKD3 TEX264 SOCS3
PRAG1 ASB6 PIK3R4 CDK9 CDK2 ESPNL RPL22 MATK PRKCE MAP4K3 MAST1 PTK2B FOXJ1 TRANK1 SKAP2 EPHA10 CAMKK2 CD4 ADAM17 ABTB2 ANKRD34A MAPK8IP1 BAD MAPK9 MAPK12
AKT3 STK10 SCYL3 PRKCA STK35 MAP2K5 STAT3 CLIP3 SRC PTPN11 PTK6 JAK2 MAPKAPK2 LCK CDK11B INSR PRKCB MAPKBP1 DGKZ ARHGEF6 ABI1 INTS1 HSP90AA1 CDC42BPA KSR2
JAK1 RAVER1 PRKAR1B HDAC3 PDPK2P TRAF2 FGFR2 ACVR2A DUSP3 EPHB4 PRKACB STAT5B AURKA EHMT1 IL4R EPHA5 GUCY2F EP300 DAZAP1 CD3E MAP3K21 PRKG1 SFN WDR1 NFKBIL1
STK40 MAPK8IP3 TGFBR2 PRKCQ RPS6KA1 MARK4 CDK13 MAP2K2 TYK2 STK26 RPS6KC1 PRP4K HIPK4 TONSL MAP3K1 SQSTM1 TGFB1 DIPK2A MAP4K4 MAPKAPK5 CAMK2A SPN FGF12 ACVR1B SH2D3C
GNA11 FLT1 PLCG2 IKBKG BCL6 CSNK2A1 YWHAG MAP4K1 MAP2K1 RBM14 MAP1B IL31RA ERN1 ANKRD9 BLNK EPHB2 RAG2 CD28 BRAF ABTB1 PIM1 STAT6 PAK3 DOCK2 WNK1
SCYL2 PRKAR2A PRKAA1 GNA12 MAST2 ERBB4 GAK MYLK4 CDKN2B SCYL1 TRIB3 BRSK1 YWHAE GNAI2 IER5 ERBB3 CCNB2 MYLK TXK ESRRA GNAS RPS6KB1 STRADB HSP90AB1 PKP4
PDGFRB IRS1 RB1 PRKCG PRKD1 YWHAB STK11 GRK5 RAD23B BMPR1B NDRG1 TESK1 GSK3A DMWD MUSK PAK5 CDC42BPB STK25 PPP1R16A RBBP4 LATS2 CDKN2A MAPKAPK3 PLEC SATB1
JUN PRKDC CBLB GRB2 SYK LTK NCOR2 NEK9 VAV1 GPS2 MAP3K5 TSSK2 RPS6KB2 DAPK1 MAP3K12 DVL3 MAPK10 SORBS3 MYLK3 NFKBID CSNK1E HIPK3 CCND2 THEMIS DUSP10
AKT1 BRCA1 CD5 TRIM28 MMS19 MSN MAP3K3 STK38 EPHA3 MAPK13 CSNK2A3 PSKH1 NRK TAOK1 ANKRD34B SNCA MAP2K7 DVL1 CCNB1 DBNL CDKN2D RPS6 CRKL MAP3K2 HMGB1
YWHAZ TAOK2 FZR1 CCNE1 CAMKK1 SH2B3 RIPK3 RAG1 MAP3K7 PKN3 NFKBIA PRKX ARAF ASB10 ANKS1A CAMK1D MAP3K13 NCOR1 NEFM NLK CHD7 CNOT4 PRKAG2 TREML2 ITPKB
HDAC4 DAPK2 NPR1 ATG16L1 NEK7 TRAF6 DYRK3 MAP4K2 HSF1 IKBKB ABL2 DUSP9 CDK7 CDC42EP5 MKNK1 MLKL JAK3 NUMA1 WDR33 MEN1 BCL3 TRIO HCK NFKB2 LIMK2
TESK2 CSK IL7R TCF3 MAP3K15 LRRK1 CDK16 PSKH2 RXRA DIPK2B ALK DOK4 TRIB1 ITGA4 SPTA1 CIT EPHA4 ANKRD54 HDAC5 HSPD1 LRRK2 FLNA NFKBIZ EPHA6 SHC1
STK3 ITK STK16 SH2D3A ROR2 JMJD6 MARK3 MINK1 NFKB1 CDK19 PRKACA ARRB1 NEK5 IBTK TSC2 SBNO2 CDK11A RELB BTK RPS6KL1 AXIN1 HRAS AGAP1 MAP3K10 ACVR1
PAK4 KDR MAP3K4 TRAF4 PTPRC MAP2K6 SOX4 NEK10 MAP3K11 PPP1R12C ACIN1 PLK3 SMAD3 FES HSH2D EGR1 MAPK8 PLK5 ZAP70 MAP3K20 TP73 GRK6 PRKCH CDKL5 NTRK1
TTBK1 MAP3K8 FLT3 YES1 IRAK1 DYRK1A IGF1R SHANK3 PXK KSR1 CCND3 CAPN1 ACVR1C PKN2 PRKY RIPK2 ANKS4B MYLK2 AAK1 DCLK1 KALRN CAMK2D SART1 RPS6KA4 AXL
ATM CCNT1 CTNNB1 CSNK2A2 STK4 NOTCH3 ROCK1 DDR1 ERBB2 PML PLD2 FGR
